Organism: Homo sapiens
Source: MSigDB 2026.2.Hs, BioCarta pathways

Members (9):
CCNE1, CDC34, CDK2, CUL1, E2F1, FBXW7, RB1, SKP1, TFDP1

Gene set: BIOCARTA_FBW7_PATHWAY
Cyclin E Destruction Pathway
